Organism: Rattus norvegicus
Source: Rat Genome Database disease ontology annotations
Evidence codes: ISO sequence orthology

Genes annotated directly (1):
- Il36rn (interleukin 36 receptor antagonist): ISO from OMIM; ISO from ClinVar PMID:16199547

Disease: pustular psoriasis 14
A psoriasis characterized by sudden, repeated episodes of high-grade fever, generalized rash, and disseminated pustules, with hyperleukocytosis and elevated serum levels of C-reactive protein that has material basis in homozygous or compound heterozygous mutation in the IL36RN gene on chromosome 2q14.
Identifier: DOID:0080474
Synonyms: acrodermatitis continua of Hallopeau; ACRODERMATITIS CONTINUA SUPPURATIVA OF HALLOPEAU; acute generalised pustular psoriasis; deficiency of IL-36R antagonist; deficiency of the interleukin-36 receptor antagonist; DITRA
Parent terms: is a psoriasis
